Gene set: hsa-miR-1973
Species: Homo sapiens
Database: Harmonizome dataset TargetScan Predicted Conserved microRNA Targets
Description: microRNA 1973. microRNAs (miRNAs) are short (20-24 nt) non-coding RNAs that are involved in post-transcriptional regulation of gene expression in multicellular organisms by affecting both the stability and translation of mRNAs. miRNAs are transcribed by RNA polymerase II as part of capped and polyadenylated primary transcripts (pri-miRNAs) that can be either protein-coding or non-coding. The primary transcript is cleaved by the Drosha ribonuclease III enzyme to produce an approximately 70-nt stem-loop precursor miRNA (pre-miRNA), which is further cleaved by the cytoplasmic Dicer ribonuclease to generate the mature miRNA and antisense miRNA star (miRNA*) products. The mature miRNA is incorporated into a RNA-induced silencing complex (RISC), which recognizes target mRNAs through imperfect base pairing with the miRNA and most commonly results in translational inhibition or destabilization of the target mRNA. The RefSeq represents the predicted microRNA stem-loop. [provided by RefSeq, Sep 2009] (NCBI Entrez Gene Database, 100302290)
Link: http://www.targetscan.org/cgi-bin/targetscan/vert_70/targetscan.cgi?mirg=hsa-miR-1973
Set type: microRNA
Association: target gene-microRNA associations predicted using conserved miRNA seed sequences
Measurement: association by computational motif search

Genes (23):
- TBX15 (T-box transcription factor 15)
- SHC4 (SHC adaptor protein 4)
- IRF2BPL (interferon regulatory factor 2 binding protein like)
- KPNB1 (karyopherin subunit beta 1)
- C6orf62 (chromosome 6 open reading frame 62)
- MAGI2 (membrane associated guanylate kinase, WW and PDZ domain containing 2)
- ARK2C (arkadia (RNF111) C-terminal like ring finger ubiquitin ligase 2C)
- NUP188 (nucleoporin 188)
- TMEM198 (transmembrane protein 198)
- BAZ2B (bromodomain adjacent to zinc finger domain 2B)
- RPRM (reprimo, TP53 dependent G2 arrest mediator homolog)
- SLC24A4 (solute carrier family 24 member 4)
- PEA15 (proliferation and apoptosis adaptor protein 15)
- FZD8 (frizzled class receptor 8)
- ARF3 (ARF GTPase 3)
- CADM4 (cell adhesion molecule 4)
- INO80D (INO80 complex subunit D)
- HOXB6 (homeobox B6)
- ANP32A (acidic nuclear phosphoprotein 32 family member A)
- KIF1C (kinesin family member 1C)
- SEPTIN11 (septin 11)
- CADM3 (cell adhesion molecule 3)
- NPTX1 (neuronal pentraxin 1)
